Organism: Homo sapiens
Source: Rat Genome Database disease ontology annotations
Evidence codes: IAGP association of genotype and phenotype

Genes annotated directly (1):
- FBXO38 (F-box protein 38): IAGP from ClinVar; IAGP from OMIM; IAGP from ClinVar PMID:24207122; 2 more

Disease: autosomal dominant distal hereditary motor neuronopathy 6
A distal hereditary motor neuropathy that has material basis in heterozygous mutation in the FBXO38 gene on 5q32.
Identifier: DOID:0111210
Synonyms: DHMN2D; DISTAL HEREDITARY MOTOR NEURONOPATHY 2D; distal hereditary motor neuronopathy, Harding type IID; distal hereditary motor neuronopathy type 2D; distal hereditary motor neuropathy, Harding type IID; distal hereditary motor neuropathy type IID
Parent terms: is a autosomal dominant distal hereditary motor neuronopathy
